Organism: Homo sapiens
Source: DisGeNET, all sources
Class: Mental or Behavioral Dysfunction

Score below 0.1, mostly text-mined (19):
- ESR1 (estrogen receptor 1)
- STS (steroid sulfatase)
- CSTB (cystatin B)
- CCN2 (cellular communication network factor 2)
- DLX4 (distal-less homeobox 4)
- EIF4EBP1 (eukaryotic translation initiation factor 4E binding protein 1)
- NR3C1 (nuclear receptor subfamily 3 group C member 1)
- HTR2C (5-hydroxytryptamine receptor 2C)
- IGFBP2 (insulin like growth factor binding protein 2)
- IL6 (interleukin 6)
- CXCL8 (C-X-C motif chemokine ligand 8)
- ITGAX (integrin subunit alpha X)
- CCN3 (cellular communication network factor 3)
- SLC6A4 (solute carrier family 6 member 4)
- THRA (thyroid hormone receptor alpha)
- TNF (tumor necrosis factor)
- MIR146A (microRNA 146a)
- MIR212 (microRNA 212)
- SKAP1-AS2 (SKAP1 antisense RNA 2)

Disease: Postpartum psychosis
UMLS: C0520678
